Organism: Homo sapiens
Source: Enrichr library PheWeb 2019
Set type: genes mapped to variants associated with a trait
Resource: http://pheweb.sph.umich.edu/

Genes (29):
- LIFR (LIF receptor subunit alpha)
- FREM2 (FRAS1 related extracellular matrix 2)
- ORC4 (origin recognition complex subunit 4)
- CFAP299 (cilia and flagella associated protein 299)
- RFX3 (regulatory factor X3)
- PER3 (period circadian regulator 3)
- CYTL1 (cytokine like 1)
- HEY1 (hes related family bHLH transcription factor with YRPW motif 1)
- STK32B (serine/threonine kinase 32B)
- PARK7 (Parkinsonism associated deglycase)
- KCTD12 (potassium channel tetramerization domain containing 12)
- SLCO3A1 (solute carrier organic anion transporter family member 3A1)
- RORA (RAR related orphan receptor A)
- MAGI2 (membrane associated guanylate kinase, WW and PDZ domain containing 2)
- TMEM18 (transmembrane protein 18)
- IGFBP7 (insulin like growth factor binding protein 7)
- TMEM64 (transmembrane protein 64)
- XPNPEP1 (X-prolyl aminopeptidase 1)
- IGSF8 (immunoglobulin superfamily member 8)
- GRM8 (glutamate metabotropic receptor 8)
- RP11-307N16.6
- DDR1 (discoidin domain receptor tyrosine kinase 1)
- KCNJ9 (potassium inwardly rectifying channel subfamily J member 9)
- PLXNA4 (plexin A4)
- OR9Q1 (olfactory receptor family 9 subfamily Q member 1)
- TENM3 (teneurin transmembrane protein 3)
- SPATA13 (spermatogenesis associated 13)
- SV2C (synaptic vesicle glycoprotein 2C)
- CTIF (cap binding complex dependent translation initiation factor)

Gene list: Hydrocephalus
